# enzyme binding

Organism: Sus scrofa
Source: Gene Ontology annotations
Aspect: molecular function
Further genes annotated only to more specific terms: 1156
Evidence codes: IBA biological aspect of ancestor; IEA electronic annotation; ISS sequence or structural similarity

Binding to an enzyme, a protein with catalytic activity.

Genes annotated directly (2):
- RPS19BP1 (ribosomal protein S19 binding protein 1): enables, IBA; IEA
- VAPB (VAMP associated protein B and C): enables, IEA; ISS

Genes annotated directly: enables, IEA (233):
MSH3, TAL1, AXIN1, NFKBIA, TARBP2, YWHAH, CTNNB1, DAXX, HSPD1, LAMP2, TERF2, VOPP1, PRKDC, TNFAIP3, COTL1, HSPA5, GMPPA, ATF6, MCM8, WWOX, PTEN, NR5A1, PDGFRB, SELENOS, CDH2,
PSENEN, FLCN, HACD3, ATP2A2, PRKRA, RAD9A, PLSCR4, HINFP, DUOXA2, STC2, EIF2AK3, FNIP1, MSH6, WDR76, A2M, HACD4, ABCD1, AXIN2, TMBIM6, UBE4B, MYOD1, MID2, DHCR24, BACE1, MARCHF7,
CCAR2, MLEC, EGR1, APP, LDB1, RXRA, ZNHIT6, NOXO1, PARP1, SCNM1, NEDD4, DNMT3L, PUS7, HDAC6, CBS, RYR2, LONP2, TEP1, PKP3, KDM1A, MAPK14, CSF3, CREB1, TSPAN33, TSPAN10,
SRC, PTPN1, RCOR2, HAND1, HSPA6, HACD2, APOA5, TRAF2, TSPYL1, PMS1, IQCB1, TRAF4, NDUFAF7, PLAUR, NR2E1, HSPA8, HDAC3, HIF1A, POLB, TF, LAMP1, PRKCA, TAF10, ABL1, ZNF346,
RELA, PTGS2, APH1A, DDC, LAPTM5, APBA3, NOXA1, CUTA, LUC7L2, ADRB2, GBP1, HNRNPUL1, GOLGA7B, CD4, HDAC2, HDAC10, ANK2, ITGB3, SPDL1, H2AX, DFFB, TSPAN5, PARP9, SQSTM1, ABL2,
COPS5, PARP14, RFC2, PEX7, CAD, USP22, YES1, POLD1, SNW1, PHLDB3, TNKS2, CAT, PRKCE, DCPH1, SLPI, PHF6, RAF1, ATF7, ERN1, MAP2K7, MLH1, FNTB, RYR1, TSPAN15, HOXA9,
PGR, SNCA, PHB1, DTX3L, ESR1, RACK1, HYAL2, KPNB1, MCM9, RB1, CRK, ATG3, HSPA9, ANKMY2, TGFB1, PPP3CA, U2AF2, PIAS1, RFC4, CYP1A2, MCM10, A0A4X1SMP0, RANBP9, NOP14, SUPT5H,
TRIB1, FNTA, TFEB, XRCC1, PLCE1, ESR2, BRCA1, JUN, WDR70, MDM2, CFTR, PRTN3, CASC3, MAP3K13, MID1, IGBP1, CBX4, RASA1, BRD4, RARA, NKX2-1, PLSCR1, MMS19, ANK1, BLNK,
PPP3CB, ATP5IF1, METTL6, RCOR1, PCCA, KMT2E, PAWR, APOE, TSPAN17, NOTCH1, MST1R, HDHD2, CD40, KDM4C, FOXO4, TULP3, MARCHF6, HLCS, DVL1, DIS3L, TBC1D12, TUT1, EHHADH, STUB1, TH,
CCND1, CBX1, ARRB2, ADORA2A, GSTM3, FYN, PRKCH, ZFHX3

Identifier: GO:0019899
Parent terms: is a protein binding
Child terms with annotated genes: protease binding (78); adenylate cyclase binding (6); DEAD/H-box RNA helicase binding (4); kinase binding (471); phosphatase binding (117); thioesterase binding (8); succinate-semialdehyde dehydrogenase binding (1); acrosin binding (4); histone acetyltransferase binding (17); glutamate-cysteine ligase catalytic subunit binding (1); zymogen binding (2); lipase binding (9); histone deacetylase binding (79); phospholipase binding (12); ubiquitin-like protein ligase binding (205); ubiquitin-like protein conjugating enzyme binding (24); DNA topoisomerase binding (2); nitric-oxide synthase binding (5); GTPase binding (230); ATPase binding (57); RNA polymerase binding (62); DNA polymerase binding (16); histone methyltransferase binding (11)
